# ASAP complex

Organism: Dictyostelium discoideum
Source: Gene Ontology annotations
Aspect: cellular component
Evidence codes: IBA biological aspect of ancestor

A protein complex involved in regulation of mRNA processing and apoptosis. It binds to RNA in a sequence-independent manner and is recruited to the EJC prior to or during the splicing process. In humans the core proteins are RNPS1, SAP18 and ACIN1.

Genes annotated directly (2):
- DG1074 (RNA recognition motif-containing protein RRM): part of, IBA
- DDB_G0289053 (RNA recognition motif-containing protein RRM): part of, IBA

Identifier: GO:0061574
Parent terms: is a protein-containing complex
